plasma membrane protein complex
Bos taurus, Gene Ontology annotations

Any protein complex that is part of the plasma membrane.

Identifier: GO:0098797
Parent terms: is a membrane protein complex; part of plasma membrane
Child terms with annotated genes: voltage-gated sodium channel complex (15); caveolar macromolecular signaling complex (1); membrane attack complex (7); heterotrimeric G-protein complex (34); sodium:potassium-exchanging ATPase complex (10); voltage-gated calcium channel complex (37); connexin complex (19); voltage-gated potassium channel complex (61); inward rectifying potassium channel (1); dystrophin-associated glycoprotein complex (16); dystroglycan complex (7); sarcoglycan complex (6); syntrophin complex (2); catenin complex (22); flotillin complex (4); glycine-gated chloride channel complex (3); AP-2 adaptor complex (8); clathrin coat of coated pit (14); transmembrane collagen trimer (1); death-inducing signaling complex (5); Fc receptor complex (2); plasma membrane proton-transporting V-type ATPase complex (2); inhibin-betaglycan-ActRII complex (2); subapical complex (3); alphav-beta3 integrin-IGF-1-IGF1R complex (1); MHC protein complex (19); NADPH oxidase complex (13); ATP-binding cassette (ABC) transporter complex (3); Grb2-EGFR complex (1); gamma-secretase complex (6); MPP7-DLG1-LIN7 complex (3); plasma membrane signaling receptor complex (149); Wnt-Frizzled-LRP5/6 complex (1)
Aspect: cellular component
Further genes annotated only to more specific terms: 445
Evidence codes: IBA biological aspect of ancestor; IEA electronic annotation

Genes annotated directly (2):
- EFCAB7 (EF-hand calcium binding domain 7): part of, IBA; IEA
- EVC2 (EvC ciliary complex subunit 2): part of, IBA; IEA

Genes annotated directly: part of, IEA (9):
AHNAK CD247 CTNNA1 EVC FCER1G GJA3 GJA8 NEO1 S100A10
